cadherin binding
Mus musculus, Gene Ontology annotations

Binding to cadherin, a type I membrane protein involved in cell adhesion.

Identifier: GO:0045296
Parent terms: is a cell adhesion molecule binding
Child terms with annotated genes: cadherin binding involved in cell-cell adhesion (4)
Aspect: molecular function
Evidence codes: IBA biological aspect of ancestor; IDA direct assay; IEA electronic annotation; IPI physical interaction; ISO sequence orthology; ISS sequence or structural similarity; TAS traceable author statement

Genes annotated directly (19):
- Ctnnal1 (catenin alpha like 1): enables, IEA
- Ptprt (protein tyrosine phosphatase receptor type T): enables, IPI with Cdh1 (has input Cdh1) PMID:16973135; IPI with Cdh2 (has input Cdh2) PMID:16973135; IPI with Cdh5 (has input Cdh5) PMID:16973135; IEA; 1 more
- Ptprb (protein tyrosine phosphatase receptor type B): enables, IBA; IEA; ISO
- Numb (NUMB endocytic adaptor protein): enables, IPI with Cdh1 (has input Cdh1) PMID:17589506; IPI with Cdh2 (has input Cdh2) PMID:17589506
- Cdh13 (cadherin 13): enables, IBA; IEA; ISO
- Arvcf (armadillo repeat gene deleted in velocardiofacial syndrome): enables, ISS; IBA; IEA; ISO
- Ctnnb1 (catenin beta 1): enables, IPI with Cdh1 PMID:11121423; IPI with UniProtKB:Q24298 PMID:11121423; IPI with Cdh1 (has input Cdh1) PMID:15023525; IPI with Cdh1 (has input Cdh1) PMID:15057752; 5 more
- Ctnna2 (catenin alpha 2): enables, IEA
- Ptprm (protein tyrosine phosphatase receptor type M): enables, ISS; IEA; ISO
- Ctnnd1 (catenin delta 1): enables, IBA; ISO
- Jup (junction plakoglobin): enables, IEA; IBA; ISO
- Ctnna3 (catenin alpha 3): enables, TAS PMID:11590244; IEA
- Cdk5r1 (cyclin dependent kinase 5, regulatory subunit 1): enables, ISS; ISO
- Ptpro (protein tyrosine phosphatase receptor type O): enables, IBA; IEA; ISO
- Psen1 (presenilin 1): enables, IPI with Cdh1 (has input Cdh1) PMID:11953314
- Mmp24 (matrix metallopeptidase 24): enables, IPI with Cdh2 PMID:24952463
- Neo1 (neogenin): enables, IDA PMID:15520228
- Obscn (obscurin, cytoskeletal calmodulin and titin-interacting RhoGEF): enables, IPI with Cdh2 PMID:23392350
- Ank3 (ankyrin 3, epithelial): enables, ISS; ISO

Genes annotated directly: enables, ISO (11):
Prom1, Fxyd5, Rtn4, Cd46, Nos3, Ptprj, Cnga3, Akap5, P2rx4, Cd2ap, Nos2

Genes annotated directly: enables, IBA (28):
- Cdh3 (cadherin 3)
- Cdh8 (cadherin 8)
- Cdh9 (cadherin 9)
- Cdh24 (cadherin-like 24)
- Dchs1 (dachsous cadherin related 1)
- Cdh2 (cadherin 2)
- Cdh4 (cadherin 4)
- Cdh5 (cadherin 5)
- Cdh18 (cadherin 18)
- Cdhr18 (cadherin related family member 18)
- Cdh23 (cadherin related 23 (otocadherin))
- Cdh26 (cadherin-like 26)
- Cdh10 (cadherin 10)
- Pkp2 (plakophilin 2)
- Ctnnd2 (catenin delta 2)
- Cdh19 (cadherin 19, type 2)
- Pkp3 (plakophilin 3)
- Cdh17 (cadherin 17)
- Cdh22 (cadherin 22)
- Cdh20 (cadherin 20)
- Pkp4 (plakophilin 4)
- Cdh12 (cadherin 12)
- Cdh1 (cadherin 1)
- Pkp1 (plakophilin 1)
- Cdh7 (cadherin 7, type 2)
- Cdh6 (cadherin 6)
- Cdh15 (cadherin 15)
- Cdh11 (cadherin 11)

Genes annotated directly: enables, IEA; ISO (10):
Acvr1 Bmpr2 Ctnna1 Kdr Ndrg1 Olfm4 Ptpn11 Ptprh Tbc1d2 Trpc4

Further genes annotated to more specific terms (3):
- Cttn (cortactin)
- Epcam (epithelial cell adhesion molecule)
- Ppp1ca (protein phosphatase 1 catalytic subunit alpha)
